Factor: THAP12 (THAP domain containing 12)
Species: Homo sapiens
Database: ChIP-Atlas target genes
Method: ChIP-seq peaks within 1 kb of the transcription start site, averaged over public experiments; at most 1,000 genes are listed

Genes ranked by mean peak score (1000):
JRK ASB6 ADPRS FAM133B GLI4 ZSCAN25 POLR2J3 ZSCAN30 RINT1 FAM156B FAM156A DNAJC11 MRPS33 EEF1AKMT2 CIZ1 ZKSCAN1 ZKSCAN5 PCBP2 PSMB7 TRMT2A RANBP1 ZSCAN12 NOL7 JAGN1 ARHGEF1
DPP8 EIF3G METTL18 FIRRM RPS3A AARS2 WDR74 PAXBP1 SH3GL1 POLR2J ZNF3 ZNF445 WDR70 STOML1 KDM3B ZKSCAN8 SRRM3 TRIM52 R3HCC1 TFB2M CNST ZNF70 SAMD4B PRPSAP1 DHX8
RAB12 ZNF621 PRPF18 TBCCD1 PABPC4 NECAP2 KDM1A SNRPE NCBP3 MED20 BYSL ZNF250 ARL14EP YTHDF2 REX1BD ZBED8L ZNF787 RPS20 RUFY2 SH2B1 ARL8B PAIP1 UGGT1 CDIPT NDUFB7
ZNF789 ZNF35 USP15 NDUFAF3 DALRD3 MUS81 ZNF398 ZCCHC4 ADARB1 ZFP62 MDC1 UBXN6 XTBD1 GOT2 COPS9 POFUT1 PLAGL2 ATG101 SMIM12 POLR2C ZNF496 MED4 ELAC1 ZNF251 SMIM8
RPLP0 ZNF202 PGBD2 MRPL23 RABGGTA ZC3H7A TNPO2 COG2 DNAJB4 TEX261 PRKAB2 CHD1L ZNF425 NR2C1 NKIRAS2 DNAJC7 MAPK7 B9D1 UBE2J2 ZNF148 ZNF23 ZNF768 ZSCAN26 ZNF501 TBPL1
MEGF8 EIF2S1 ATP6V1D PRICKLE4 FRS3 TRAM1 DDX46 TUFM NUS1 COA1 HDDC3 SMARCD1 INPP5E ZNF517 PFDN5 ZNF7 TTC5 YLPM1 RBM17 SPRYD7 H4C15 H4C14 RPL26L1 BRIX1 ZNF497
SPHK2 RPL18 ZNF619 ZNF22 ATAD2B NUP214 ZNF696 ZNF852 TMEM267 ZNF48 SF3A3 TBP PSMB1 PGBD1 CSPP1 GFM1 DUSP12 POLDIP3 XRN1 GAGE2C GAGE2B GAGE2A CCDC59 COPS8 KLHDC2
SGF29 UBE2Z RTL10 GNB1L LRRC47 RBM45 RPL11 NLE1 RNF216 LRRC37A3 H2BC8 H2AC8 NDUFAB1 DIDO1 MRPL40 HIRA H4C12 CCDC90B SNRPD1 CAMTA2 NOMO3 NOMO1 MTRES1 CLK3 ERCC1
TCF4 LRRC59 CIPC POLR1H TTI2 PSMD1 RBM25 ZNF629 PARS2 CNOT8 H3C2 ZNF16 H4C11 CHEK1 RHOT2 NDUFAF4 KLHL32 ZKSCAN4 C5orf24 C15orf40 SUCO H2BC12 H2AC12 LZTR1 UBE3C
PRADC1 CCT7 FAM3C IER5 MRPS10 NOMO2 NXF1 TRRAP TXNDC9 EIF5B MTRNR2L2 PSMD5 EXOSC6 ZNF595 SRSF7 ZNF594 TFRC SIRT4 MRPS2 PIERCE1 H2AC11 MYLIP VPS4A PUS7 TLN1
CREB3 SNAP29 PI4KA TRIP11 POMZP3 ZNF197 PIM1 ZSCAN9 DEF8 LUC7L2 H1-2 CRKL H4C3 H2BC5 MAPK1 RPS4X MBD2 BOLA3 CSKMT C11orf98 SRRT WASL SUMO3 AHI1 H2BC11
PRAME HSPA1B JUNB VAPA HEXIM1 TRAPPC10 TMEM259 RPL36A-HNRNPH2 RPL36A BTK TAB1 FNTA COPS4 PRDX1 SLTM THAP7 C12orf57 DGCR2 CCNL1 YPEL1 LOC389831 TOMM22 ANO10 ABHD5 SPATC1L
FUS FER H4C9 ESYT2 THOC3 H6PD SDF2L1 ATP5MC2 ZCWPW1 MEPCE H4C2 BCL2L13 ARL6IP1 DCAF8 ZDHHC4 HNRNPA2B1 H2BC21 H2AC21 H2AC20 CBX3 THNSL1 DNAJC16 CSNK2A2 ZNF326 TOB1
ACTN4 THOC1 GOLPH3 H2BC17 H2AC17 SARAF GTPBP4 PPIL2 MRPL12 RRP8 ILK TAMM41 VCL COX7A2 ARL15 UBE2L3 SLK CAPZA2 P4HA1 PTPN1 MTF2 ZNG1F ZNG1E ZNG1C BCLAF1
NBPF1 BTBD1 AFG3L2 ZNF554 THAP5 RPL5 DNAJB9 POLQ DNAJC25-GNG10 DNAJC25 MED15 CEP85 TAOK1 PPA1 TIMM17A STMP1 SLX9 DNAJC9 TRIM24 TRA2B GLUL UQCRC2 TMBIM6 STOM HNRNPU
BPHL SERTAD2 SENP5 B3GALNT2 INTS1 LRBA GPSM3 TRIM46 KRTCAP2 DIPK2A FLYWCH1 DGCR6L UAP1 RAD23A SNX14 RABIF EIF2AK1 ATP5F1B SRSF3 HEMK2 TSFM SLC25A33 DPH7 CALM1 TATDN3
NSL1 H2AX CLSPN ANKRD36C STT3B ANKRD36B VARS1 TRIM33 RAP2B YWHAG TMEM191B SLC9A8 SAAL1 RALBP1 SUMF2 SINHCAF HMGA1 SLC35A1 H3C13 SLC3A2 PSMG1 EIF2D METTL5 PTP4A1 COQ8A
UBE2T SCAF4 RBM48 PEX1 PSMD7 CPEB2 DDIT4 TDP2 NDUFV2 EPC1 ACOT13 SPCS3 PCNP MKNK2 SRSF10 RAB10 OIP5 NUSAP1 NCSTN COPA GTF3C6 AZIN1 AP3M1 ADK DYNLT2
ERMARD BPGM CRY2 HNRNPAB GMNN KIF5B BTBD10 KDM7A JPT1 ANKRD36 VMA12 RPL37A POLDIP2 METTL8 KANSL2 DCAF17 ADIPOR1 SUPV3L1 HIF1AN H2AC19 H2AC18 PPP1R8 GLO1 DDI2 DLD
RC3H2 PPP1R35 EIF2AK3 CTR9 RHEB FBXO42 UBQLN1 GORASP2 FBXO4 TXNDC11 C22orf39 ABCD4 VPS26B RPS15 NCAPD3 TOP3B FBXW2 WASF2 NRBF2 PPP2R5A MKRN2 B4GALT7 ZNF212 SRSF4 SNX9
BCAP29 CUL7 ADAM10 GADD45A PIGF PDIA3 LRIF1 KLHL7 KLHL20 CRIPT WTAP SOD2 SET LOC100421372 HSPA14 CDNF USP48 EIF2S2 TRIM58 SPTLC1 PRPF38B LARP4 ZNF800 PTP4A2 NDST2
DCPS AMMECR1L TRIM39 C15orf61 RNF14 RNF19B MTHFS VPS29 RAD9B AP3B1 TRNT1 NRF1 DGCR8 RPL12 LRSAM1 CLIC4 NEK4 MEAF6 IFRD1 ATG7 OLA1 IFNAR1 AGO3 SNTB2 PIK3CB
EIF1B UGCG TRIM27 NIP7 MSRB2 MAST2 COG8 ENO1 CAB39 SRSF9 SBDS NOTCH2NLA IBA57 FTH1 DYNLL1 MTRFR PXT1 PRRG2 PHF19 NOSIP MDM4 KCTD20 ACTR3B RALGDS ADPGK
ZNF74 SMARCC1 PPP1R12A DRG1 AGPS ZBTB4 WASHC2C TP53I3 POLR2A NUP42 MAP4 WASHC4 TOX4 RAB2B NUDT3 PKMYT1 PDHX NELFA KLHL27 GARS1 APIP KHDC4 ASH1L TMEM183A SNX19
MRPS17 EIF4G2 LRIG2 DDX19B AARS1 ST7L EIF5 CAPZA1 SNRPG RNF34 NFU1 FAF1 UCHL5 RPL14 RO60 KLHL12 DCAF10 USP20 UBR4 RAD50 PRR14L NOM1 HMGN1 DYNLT1 CFAP410
C9orf78 STYXL1 NDUFV3 LSM1 BAG4 VARS2 UBXN2A MAT2A HNRNPLL GOLGA1 DIP2A CDC42SE2 TAX1BP1 SRD5A3 LATS1 DYNC2I2 CENPBD1P AKIRIN1 NCOA7 MACROH2A1 ZNF248 STX18 RPL10 MTMR12 PRKRA
PJVK P3H1 H3C15 H3C14 H3-3A ASNS TMEM242 SNAP47 JMJD4 BORCS5 BAG6 ATP5PO ZNF598 COX18 RIMOC1 PLAG1 PARL NAGK DDX42 CHCHD7 CCDC47 CALR URGCP UBE2G2 UBE2D4
FASTKD4 SLC25A36 RPL26 NUTM2E AUH ZNF775 USP42 TVP23B RBM14-RBM4 RBM14 NUCKS1 LOC100287896 LIPT2 TM2D1 PCOTH MIPEP SUPT3H ST3GAL3 DENND6A PRRC2A PLEKHF2 REEP3 MAD2L1 JMJD1C TATDN2
POLE4 TMEM50A STIL SMG1 MTCH1 LSM2 CREBZF CCDC71L SSU72 RPL10A PDCD6IP CTNNB1 TAF12 PNRC2 NCAPG ETFA ATG10 ZNF746 TMPO STX16 HSPA1L HSPA1A CDKN2AIP APC RAB22A
NUDCD2 MAN2C1 HMMR HDAC4 DPY19L4 ARHGAP35 ALG6 SP1 PSMB2 SREK1 SLC25A51 RAB11FIP1 PLA2G12A ING5 EHD1 COA6 POLR1F PAIP2 KIF21A AMD1 AFF1 HNRNPH1 GP1BB YIPF6 VDAC3
LARP1B KRCC1 STARD7 PRKCI HNRNPD DUS2 DDX28 TNPO1 TAF8 SLC35B2 SDHAF3 SDCCAG8 CEP170 CDC42 CALM2 SRSF1 SLC35B3 PARK7 NRBP1 LRP6 KIF22 KEAP1 FBXW7 DYNC2I1 DNAJB1
COQ9 CIAPIN1 CHMP4A ZC3H10 SYCE2 SMARCA4 NFYC NAE1 LSM14A INTS12 GSTCD EIF1 ZBTB18 SPPL2A PSME3 MTX2 MMAA HNRNPR RRN3 C1orf53 ACAP2 SLC30A6 SLC30A5 RPS7 PTPRA
PCIF1 KANSL3 JUN ERI1 ATF2 ACBD6 VPS54 TROAP PKD2L2 PEDS1-UBE2V1 PEDS1 H2BC4 H2AC6 FANCA CLCC1 SRSF6 PSMD12 NUFIP2 RCOR3 NMT2 MED23 FAM227B ENDOG DTWD1 LANCL2
HIC2 XPC PPP4R3A LSM3 ATL2 UFSP1 TOB2 PUM1 MARCHF7 EIF3A BIRC6 VPS37B NCOA3 C11orf65 TMEM60 SDCBP POLN PHTF2 MRPL16 HMGB1 HAUS3 MRPL21 LMTK2 IGHMBP2 H3C4
H2BC7 H2AC7 DESI2 BAG2 TRIM25 RBM7 PLEKHG4 CYP4V2 C11orf71 TRMO TAS1R1 NOL9 ACCS RIPK2 PAFAH1B2 OARD1 NFYA MCUR1 ITGB1 DCK ZFAND5 PINK1 KATNBL1 H3-3B VHL
MAPK6 RMC1 NCOA4 MVD MAP2K2 HP1BP3 ASPH TSPAN10 TIGD6 RPL15 NPLOC4 NKIRAS1 MCPH1 LYPLA1 HMGXB3 ARF6 ABCA3 ZDHHC5 TRMT11 HNRNPM DMTF1 TP53BP2 TERF2IP RAB6A NMNAT1
LZIC KARS1 ASCC1 ANAPC16 TRMT61B MYL5 ATP5ME TRIM59 TMEM9B RING1 MGRN1 ESCO1 ZNF721 PIGG ARHGEF11 YTHDF3 SCAF8 NUDC MRTO4 GTF2IRD2 EMC1 CHKA BLOC1S6 UBR2 TARBP1
P2RY1 NOP2 WDR27 PFN4 PBLD HNRNPH3 FAM228B DNAJA3 C6orf120 TNPO3 RPS8 NSMAF SLC71A1 HSPA5 BMS1 BCR RNF32 ICE2 FUCA2 WDR43 TOR1A RNF149 PTPN23 PSMG3 KPNB1
HINT3 RNF168 NOB1 DDX59 ZC3HAV1 TM2D2 STXBP3 SLC39A6 RANBP2 PYCR2 MARCHF6 HBS1L CKLF-CMTM1 CKLF ADAM9 HNRNPA0 GXYLT1 DNAJC10 TYMSOS TYMS PPME1 FSCN1 C2CD3 SLC7A5 PDCD2
POFUT4 CCDC91 TGOLN2 MTERF1 MKLN1 LRRFIP2 ATP6V1G1 BLTP3A TOMM6 SPEN NDUFB2 AURKAIP1 AHCTF1 SSR3 RABGEF1 NDUFAF1 MLH1 EPM2AIP1 ZC3H15 SPAG5 SH3BGR SEC24B NCK1 LCA5L KANSL1
